# GDC-0941

Organism: Homo sapiens
Source: DSigDB
Evidence: PubChem bioassay activity

Targets (2):
- TDP1 (tyrosyl-DNA phosphodiesterase 1): Potency 0.2512 uM; Potency 0.2818 uM
- YES1 (YES proto-oncogene 1, Src family tyrosine kinase): Potency 30.7475 uM
